Cell type: Homeostatic microglial cell, White matter
Species: Mus musculus
Database: CellMarker 2.0
Papers: White matter aging drives microglial diversity. Neuron 2021 (PMID 33606969)
Tissue: White matter
Condition: normal

Marker genes (1):
- P2ry12 (purinergic receptor P2Y, G-protein coupled 12): experiment (PMID 33606969)
